Organism: Canis lupus familiaris
Source: Gene Ontology annotations
Aspect: biological process
Evidence codes: IEA electronic annotation

Genes annotated directly (3):
- GATA6 (GATA binding protein 6): involved in, IEA
- TBC1D7 (TBC1 domain family member 7): involved in, IEA
- EPHA2 (EPH receptor A2): involved in, IEA

Further genes annotated to more specific terms (227):
FLRT2 ACVRL1 SMAD9 BMP10 GAREM1 TGFB2 CRKL ENG STAT3 ITGB1BP1 RGMB PDPK1 HJV FGF4 ACVR2B ZYX GDF7 SMAD1 FER DLX1 FGF23 MAPK1 ZFYVE9 NTRK3 DUSP22
VEGFA FGF5 BMPR1B HGF COL4A2 SMAD7 GDF5 FGF10 TWF2 ACVR1 DUSP3 ARRB2 ACVR1B NRP2 ITGB5 MED1 WNT2 COL3A1 ANKRD1 NUS1 HEYL FGFRL1 FGF19 NTRK1 NTRK2
PXN FOXH1 NTF4 ZFYVE27 NLK WASF1 LOC102152602 BDNF LEFTY1 DLL4 JUN SCUBE2 SHOC2 BMP6 SMAD5 TGFB1 TBX2 GDF11 TMEM119 TPR GDF6 BMPR2 FGF8 MSTN RAPGEF2
SH3GL2 FGF17 LOC119874537 FRS2 FOS PLCG1 NFKBIZ WWOX TGFBR1 FGFR3 A0A8I3NHF3 NDNF SYAP1 CDH5 BMPR1A KIDINS220 CPNE3 APPL2 HAS2 GDF2 FGFR2 APPL1 SLC4A7 FLRT1 FLT4
FRS3 STMN2 PDGFRA KL A0A8I3S1A4 FGFR1 IQGAP1 LGMN FGF3 ZFP36L1 ERBB2 PLK5 RGCC RELA ADAMTS12 BAMBI A0A8I3NIL3 SPHK1 FGF9 BMP2 PRKD2 MXRA5 BMP4 LTBP3 SMAD3
FLRT3 FGF6 VEGFD DLX3 CTNNB1 TGFBR3 HIVEP1 CHRD CHURC1 FLT1 ACVR1C VEGFB CXCL8 SMURF1 MAPK7 SHCBP1 HAP1 PDCD4 NRP1 NGF ZPR1 GDF1 ADAM9 MARS1 CIB1
NOTCH1 RPS6KB1 VEGFC SOX9 BMP7 DDIT3 PDE2A FGF22 CEP57 SFRP1 EGR3 WFIKKN2 CLDN5 USP15 PDE3A TRIM71 ANXA1 SMAD6 MTSS2 TMEM100 CITED1 PGF ACVR2A CXCL13 SACK1G
FGF16 ZFP36 GDF3 PDGFRL DDX5 GAS1 TGFBR2 PIK3CD CDKN2B ZMIZ1 WNT5A SMAD4 SCUBE3 ERN1 VIL1 ATF2 AKT1S1 CITED2 LOC612523 ZFHX3 MAP3K7 NR3C1 WNT10A KDR NOG
SPI1 SCUBE1 NOS1 TGFB3 NTF3 LOC490387 FGF21 RGMA INPP5K TLR4 ZFP36L2 DAB2IP FGF20 FGFR4 DSTYK GCNT2 FNDC4 SNAI2 PDE8A FERMT2 PDGFRB FGF1 LRRC32 DLX5 WFIKKN1
NPR2 SMAD2

GO term: response to growth factor
Any process that results in a change in state or activity of a cell or an organism (in terms of movement, secretion, enzyme production, gene expression, etc.) as a result of a growth factor stimulus.
Identifier: GO:0070848
Synonyms: response to growth factor stimulus
Parent terms: is a response to endogenous stimulus
Child terms with annotated genes: response to hepatocyte growth factor (5); response to platelet-derived growth factor (10); response to epidermal growth factor (20); cellular response to growth factor stimulus (219); response to transforming growth factor beta (71); response to BMP (50); response to fibroblast growth factor (46); response to nerve growth factor (13)
